Gene list: Fetal Development-L1-Limbic System Neurons
Species: Homo sapiens
Database: Enrichr library Azimuth 2023
Set type: marker genes of a cell type
Resource: https://azimuth.hubmapconsortium.org/

Genes (9):
NRXN1 ERC2 CNTNAP2 NTNG1 TENM2 RNF220 RIMS2 RBFOX1 MEG3
